Phenotype: Premature coronary artery atherosclerosis
Species: Homo sapiens
Database: Human Phenotype Ontology gene annotations
Description: Reduction of the diameter of the coronary arteries as the result of an accumulation of atheromatous plaques within the walls of the coronary arteries before age of 45.
Identifier: HP:0005181
Synonyms: Premature coronary artery disease
Parent terms: is a Coronary artery atherosclerosis

Genes with this phenotype in their diseases (19):
- ABCA1 (ATP binding cassette subfamily A member 1): hypoalphalipoproteinemia, primary, 1 (OMIM:604091, 2/4); Apolipoprotein A-I deficiency (ORPHA:425, frequent)
- ABCG5 (ATP binding cassette subfamily G member 5): Homozygous familial hypercholesterolemia (ORPHA:391665, frequent); sitosterolemia 2 (OMIM:618666); Sitosterolemia (ORPHA:2882, frequent)
- ABCG8 (ATP binding cassette subfamily G member 8): Homozygous familial hypercholesterolemia (ORPHA:391665, frequent); Sitosterolemia (ORPHA:2882, frequent)
- ACTA2 (actin alpha 2, smooth muscle): aortic aneurysm, familial thoracic 6 (OMIM:611788, 26/127)
- APOA1 (apolipoprotein A1): hypoalphalipoproteinemia, primary, 2 (OMIM:618463, 2/5); Apolipoprotein A-I deficiency (ORPHA:425, frequent)
- APOB (apolipoprotein B): Homozygous familial hypercholesterolemia (ORPHA:391665, frequent)
- APOE (apolipoprotein E): Dysbetalipoproteinemia (ORPHA:412, occasional)
- CEP19 (centrosomal protein 19): obesity due to CEP19 deficiency (OMIM:615703, 5/15)
- CYP27A1 (cytochrome P450 family 27 subfamily A member 1): Cerebrotendinous xanthomatosis (ORPHA:909, occasional)
- ERCC6 (ERCC excision repair 6, chromatin remodeling factor): Cockayne syndrome type 3 (ORPHA:90324, frequent)
- ERCC8 (ERCC excision repair 8, CSA ubiquitin ligase complex subunit): Cockayne syndrome type 3 (ORPHA:90324, frequent)
- GPIHBP1 (glycosylphosphatidylinositol anchored high density lipoprotein binding protein 1): hyperlipoproteinemia, type 1D (OMIM:615947, 1/2)
- LDLR (low density lipoprotein receptor): Homozygous familial hypercholesterolemia (ORPHA:391665, frequent)
- LDLRAP1 (low density lipoprotein receptor adaptor protein 1): Homozygous familial hypercholesterolemia (ORPHA:391665, frequent)
- LIPC (lipase C, hepatic type): Hyperlipidemia due to hepatic triacylglycerol lipase deficiency (ORPHA:140905, frequent)
- LMNA (lamin A/C): familial partial lipodystrophy, Dunnigan type (OMIM:151660, 9/115); Hutchinson-Gilford progeria syndrome (OMIM:176670)
- LRP6 (LDL receptor related protein 6): coronary artery disease, autosomal dominant 2 (OMIM:610947)
- MEF2A (myocyte enhancer factor 2A): coronary artery disease, autosomal dominant, 1 (OMIM:608320, 13/13)
- PCSK9 (proprotein convertase subtilisin/kexin type 9): Homozygous familial hypercholesterolemia (ORPHA:391665, frequent)
